Gene set: L-amino acid transmembrane transporter activity (GO:0015179)
Species: Caenorhabditis elegans
Database: WormEnrichr library GO Molecular Function 2018
Set type: genes annotated to a Gene Ontology molecular function

Genes (21):
- aat-1 (Large neutral amino acids transporter small subunit 1)
- aat-2 (Amino Acid Transporter)
- aat-3 (Large neutral amino acids transporter small subunit 1)
- aat-4 (Amino acid transporter)
- aat-5 (Amino Acid Transporter)
- aat-6 (Amino acid transporter protein 6)
- aat-7 (Amino Acid Transporter)
- aat-8 (Amino acid transporter)
- aat-9 (Amino acid transporter)
- atgp-1 (Aamy domain-containing protein;alpha-glucosidase)
- atgp-2 (Glycosyl hydrolase family 13 catalytic domain-containing protein)
- ctns-1 (Cystinosin homolog)
- eat-4 (Major facilitator superfamily (MFS) profile domain-containing protein;putative vesicular glutamate transporter eat-4)
- glt-1 (Excitatory amino acid transporter)
- K02F3.2 (putative calcium-binding mitochondrial carrier K02F3.2)
- laat-1 (Lysosomal amino acid transporter 1)
- slc-36.4 (Amino acid transporter transmembrane domain-containing protein)
- snf-1 (Sodium: Neurotransmitter symporter Family)
- T10F2.2 (Mitochondrial ornithine transporter 1)
- vglu-2 (Major facilitator superfamily (MFS) profile domain-containing protein)
- vglu-3 (putative vesicular glutamate transporter vglu-3)
